Human mastadenovirus A IVa2
Homo sapiens, Enrichr library Virus-Host PPI P-HIPSTer 2020

Set type: human proteins that interact, or are predicted to interact, with a virus or viral protein
Resource: http://phipster.org/

Genes (63):
ABCA1, ABCA10, ABCA12, ABCA13, ABCA5, ABCA6, ABCA7, ABCA8, ABCA9, ABCB10, ABCB11, ABCB4, ABCC1, ABCC10, ABCC11, ABCC12, ABCC2, ABCC3, ABCC6, ABCC8, ABCC9, ABCE1, ABCF2, ABCF3, ABCG1,
ABCG4, ABCG8, AK9, ATM, B2M, BAG3, BRCA1, CD8A, CDK2, CFTR, CSNK2A1, DHX15, ESR1, FN1, GRB2, GSK3B, OPA1, RAD23B, SFN, SRC, STAT1, STAT3, TAP1, TAP2, TERF1,
TERF2, TK1, TRIB3, UBC, UBD, VCAM1, VCP, YWHAB, YWHAE, YWHAG, YWHAH, YWHAQ, YWHAZ
